mitochondrial tRNA 3'-end processing
Saccharomyces cerevisiae S288C, Gene Ontology annotations

The process in which the 3' end of a pre-tRNA molecule is converted to that of a mature tRNA in the mitochondrion.

Identifier: GO:1990180
Synonyms: tRNA 3' processing in mitochondria; tRNA 3' processing in mitochondrion; tRNA 3'-end processing in mitochondria
Parent terms: is a mitochondrial RNA 3'-end processing; is a tRNA 3'-end processing; is a mitochondrial tRNA processing
Aspect: biological process
Evidence codes: IBA biological aspect of ancestor; IDA direct assay; IMP mutant phenotype

Genes annotated directly (1):
- TRZ1 (tRNase Z): involved in, IDA PMID:24249226; IMP PMID:24249226; IBA
